Organism: Xenopus tropicalis
Source: Alliance of Genome Resources disease annotations
Evidence codes: IEA electronic annotation

Associated genes (1):
- prg4 (proteoglycan 4): implicated via orthology, IEA based on PRG4 (Hsa)

Disease: pericarditis
A pericardium disease that is characterized by an inflammation of the pericardium and has symptom chest pain.
Identifier: DOID:1787
Synonyms: pleuropericarditis
Parent terms: is a pericardium disease
